# GO0004129 cytochrome c oxidase activity

Organism: Rattus norvegicus
Source: miEAA, miRWalk GO mature

microRNAs (1):
rno-miR-338-3p
